# WDR62

Organism: Homo sapiens
Source: Harmonizome dataset Pathway Commons Protein-Protein Interactions
Set type: interacting protein
Association: protein-protein associations from low-throughput or high-throughput protein-protein interaction data
Measurement: association by data aggregation

WD repeat domain 62. This gene is proposed to play a role in cerebral cortical development. Mutations in this gene have been associated with microencephaly, cortical malformations, and mental retardation. Alternative splicing results in multiple transcript variants. [provided by RefSeq, Jan 2011] (NCBI Entrez Gene Database, 284403)

Genes (640):
AAK1, AAMP, ACAD11, ACAT1, ACTA2, ACTB, ACTBL2, ACTN1, ACTN3, ACTR3, AGL, AGO1, AGO2, AHSA1, AKAP9, AKT1S1, ALB, ALDH3A2, ALYREF, ANAPC5, ANK2, ANKFY1, ANKS1A, AP2A1, ARAF,
ARG1, ARPC2, ASB2, ATG16L1, ATG2A, ATG3, ATG4B, ATG7, ATP5F1A, ATP5F1B, ATP6V1G2, AZGP1, BCL2L2-PABPN1, BEGAIN, BICD1, BLMH, BRAF, BRD8, C18orf32, C1QBP, CAD, CALR, CANX, CAPZB, CARM1,
CCAR1, CCDC106, CCT2, CCT3, CCT6A, CCT7, CDC16, CDC25C, CDC5L, CDSN, CEP170, CEP170B, CGN, CHM, CHTOP, CKAP4, CKB, CLASP2, CLCF1, CLTC, CLTCL1, CNN1, COPB2, COPG2, CPSF6,
CPT1A, CSTA, CTNNB1, CTPS1, CTSA, CTTN, CUL3, CWC15, CWC27, DAP3, DAZAP1, DCAF7, DDX1, DDX17, DDX21, DDX24, DDX39A, DDX3X, DDX41, DDX5, DDX50, DENND4A, DGAT2L7P, DHX15, DHX30,
DHX36, DHX9, DLGAP4, DLST, DNAJA1, DNAJC10, DNTTIP1, DOK1, DOK7, DPF2, DSG1, DSG4, DSP, DUT, DYNC1LI1, EBNA1BP2, EDC3, EDC4, EEF1A1, EEF1A2, EEF1B2, EEF1G, EEF2, EFTUD2, EIF2AK2,
EIF4A1, ELAVL1, ENO1, ENO2, EPB41L5, EPRS1, ESR1, ESR2, EWSR1, EXOSC3, EZR, FAM120A, FAU, FIP1L1, FLG, FLG2, FLNB, FLNC, FMR1, FOXO3, FTO, FTSJ3, FUS, G3BP1, G3BP2,
GABARAP, GABARAPL2, GAPDH, GARS1, GBF1, GFAP, GIGYF1, GM2A, GNB3, GNL2, GNL3, GOLGA3, GOLGA4, GPC6, GPI, GRWD1, GSN, GSPT1, GSTP1, GTF3C1, GTF3C3, GTF3C4, GTF3C5, GTPBP4, GUCY2F,
H1-10, H1-2, H2AC4, H2BC13, H2BC21, H4C6, HACD3, HADHA, HADHB, HAX1, HCFC1, HCFC2, HDAC7, HEATR4, HERC2, HNRNPA0, HNRNPA1, HNRNPA2B1, HNRNPA3, HNRNPAB, HNRNPC, HNRNPD, HNRNPDL, HNRNPF, HNRNPH1,
HNRNPH2, HNRNPH3, HNRNPK, HNRNPL, HNRNPM, HNRNPR, HNRNPU, HNRNPUL1, HP1BP3, HR, HSD17B10, HSP90AA1, HSP90AA2P, HSP90AB1, HSP90B1, HSPA1B, HSPA1L, HSPA4, HSPA4L, HSPA5, HSPA6, HSPA7, HSPA8, HSPA9, HSPB1,
HSPD1, HSPE1, HSPH1, HTATSF1, HYOU1, IGF2BP1, IGF2BP3, ILF2, ILF3, IMPDH2, INPP5F, IPO5, IRGQ, JUP, KARS1, KATNAL2, KEAP1, KHDRBS1, KHSRP, KIFC3, KRI1, KRT1, KRT10, KRT13, KRT14,
KRT16, KRT2, KRT24, KRT3, KRT31, KRT33B, KRT35, KRT5, KRT6A, KRT6B, KRT6C, KRT71, KRT75, KRT76, KRT77, KRT78, KRT80, KRT82, KRT85, KRT9, KYAT3, LAD1, LANCL1, LARP1, LAS1L,
LGALS3BP, LIN7A, LLGL1, LONP1, LRIF1, LRRC1, LRRC15, LRRC59, LUC7L2, LYAR, MAP1B, MAPK10, MAPK8, MAPK9, MARK3, MARS1, MATR3, MCCC2, MDH2, MED1, MED12, MED13, MED14, MED16, MED17,
MED23, MED24, MED27, MED4, MIDEAS, MIF, MOV10, MPP2, MRPL44, MRPL45, MRPS15, MRPS2, MRPS21, MRPS22, MRPS27, MRPS31, MRPS5, MRPS9, MSN, MTA2, MTPN, MYBBP1A, MYL6, MYLK2, MYO1C,
MYO3B, NAP1L1, NAP1L4, NAT10, NBPF8, NBR1, NCBP1, NCOA3, NEDD4, NEK9, NEURL4, NFKB1, NIPSNAP1, NIPSNAP2, NOC3L, NOM1, NOP2, NOP56, NPM1, NRF1, NRIP1, NUCLEOLIN, NUDT1, NUDT21, NUP205,
NUP210, NUP88, P4HB, PABPC1, PABPC1L, PABPC3, PABPC4, PABPC5, PABPN1, PACS1, PAICS, PAIP2, PARD3, PBRM1, PCM1, PCMT1, PCYT1A, PDCD6, PDIA3, PDIA6, PDXK, PEBP1, PELP1, PES1, PFN1,
PFN2, PHB1, PHB2, PHGDH, PI4KB, PIK3R4, PKM, PKP1, PKP3, PLOD1, PLOD3, PLRG1, POLR2E, PPIA, PPP1CC, PPP2R1A, PPP3CB, PRDX1, PRDX2, PRDX3, PRDX4, PRDX6, PREPL, PRKCI, PRKDC,
PRKRA, PRMT1, PROSER2, PRPF19, PRPF31, PRPF38B, PRPF6, PRPH, PRRC2C, PSMD1, PSPC1, PTBP1, PTCD3, PUF60, PURA, PWP1, PYGL, RAB11FIP5, RACK1, RAE1, RAF1, RALGPS2, RALY, RANBP2, RANBP6,
RBBP4, RBM10, RBM14, RBM25, RBM28, RBM34, RBM39, RBM43, RBM47, RBM4B, RBMXL2, RCBTB1, RCN2, RDX, RFC1, RFC2, RFC4, RIF1, RMDN3, RO60, RPF2, RPL10, RPL10A, RPL10L, RPL11,
RPL12, RPL13, RPL13A, RPL13AP3, RPL14, RPL15, RPL17, RPL18, RPL18A, RPL19, RPL21, RPL22, RPL23, RPL23A, RPL24, RPL27, RPL28, RPL29, RPL3, RPL30, RPL31, RPL32, RPL34, RPL35A, RPL36,
RPL36AL, RPL3L, RPL4, RPL5, RPL6, RPL7, RPL7A, RPL8, RPLP0, RPLP1, RPLP2, RPS10, RPS11, RPS13, RPS15A, RPS16, RPS17, RPS18, RPS19, RPS2, RPS20, RPS23, RPS24, RPS25, RPS26,
RPS27L, RPS3, RPS4X, RPS4Y1, RPS5, RPS6, RPS7, RPS8, RPS9, RPTN, RRBP1, RRP1, RRP12, RSL1D1, RTCB, RTRAF, S100A9, SAP18, SCN1A, SDHA, SEC23A, SEC23B, SEC24C, SERBP1, SERPINB3,
SERPINH1, SF3A1, SF3B3, SF3B4, SFPQ, SIN3A, SIPA1L2, SLC25A3, SLC25A5, SLC7A6, SMARCA4, SMARCA5, SMARCB1, SMARCC1, SMARCC2, SMC1A, SMN2, SMTN, SNAPIN, SND1, SNRNP200, SNRNP27, SNRNP70, SNRPA, SNRPB,
SNRPC, SNRPD1, SNRPD2, SNRPD3, SNRPE, SNRPF, SNRPG, SPRR1B, SPTAN1, SPTBN1, SQSTM1, SRSF1, SRSF10, SRSF11, SRSF2, SRSF3, SRSF4, SRSF5, SRSF7, SSB, SSBP1, SSR1, SSR4, STBD1, STIP1,
STRAP, STRBP, SYNCRIP, SYNGAP1, TAF15, TARDBP, TBC1D2B, TBP, TCOF1, TCP1, TEX10, TFG, TGM1, TGM3, THOC6, TIA1, TIAL1, TMC1, TMEM160, TNRC6B, TOGARAM1, TOP1, TRA2A, TRAP1, TRIM21,
TRIM24, TRIM28, TRIM45, TSC2, TSLIG3A, TSR2, TTBK2, TUBA1C, TUBA4A, TUBB, TUBB1, TUBB4B, TUFM, TUT4, TXN, U2AF1, U2AF2, UBA5, UBA52, UBC, UBE2R2, UNC80, USP8, VIM, VSIG8,
WBP2, WDR18, WDR5, WDR77, XRCC5, XRCC6, XRN2, YAE1, YBX1, YBX3, YWHAB, YWHAE, YWHAZ, ZNF106, ZNF638

Link: http://www.ncbi.nlm.nih.gov/gene/284403
